PSMD1 (proteasome 26S subunit, non-ATPase 1)
Homo sapiens, TransmiR v3, ChIP-seq

Level 2: binding at a promoter supported by high-throughput data (2):
- hsa-mir-4461
- hsa-mir-4485
